# peptidyl-serine ADP-deribosylation

Organism: Xenopus tropicalis
Source: Gene Ontology annotations
Aspect: biological process
Evidence codes: IBA biological aspect of ancestor; IEA electronic annotation; ISS sequence or structural similarity

The removal of ADP-ribose from ADP-ribosylserine.

Genes annotated directly (1):
- adprs (ADP-ribosylserine hydrolase): acts upstream of or within, ISS; IEA | involved in, IBA

Identifier: GO:0140290
Parent terms: is a protein de-ADP-ribosylation
